Organism: Mus musculus
Source: miEAA, Cellular miRNAome Highly expressed mature

microRNAs (11):
mmu-miR-27a-3p, mmu-miR-10b-5p, mmu-let-7c-5p, mmu-miR-92a-3p, mmu-miR-191-5p, mmu-miR-22-3p, mmu-miR-99b-5p, mmu-let-7f-5p, mmu-miR-143-3p, mmu-miR-100-5p, mmu-miR-21a-5p

microRNA set: Highly expressed in Osteoblast
